# oocyte development

Organism: Sus scrofa
Source: Gene Ontology annotations
Aspect: biological process
Evidence codes: IBA biological aspect of ancestor; IEA electronic annotation; ISS sequence or structural similarity

The process whose specific outcome is the progression of an oocyte over time, from initial commitment of the cell to its specific fate, to the fully functional differentiated cell.

Genes annotated directly (5):
- MEIOC (meiosis specific with coiled-coil domain): involved in, IEA
- NPPC (natriuretic peptide C): involved in, IEA
- NPR2 (natriuretic peptide receptor 2): involved in, IEA
- ZGLP1 (zinc finger GATA like protein 1): involved in, IBA; IEA
- ZP3 (zona pellucida glycoprotein 3): involved in, IEA; ISS

Further genes annotated to more specific terms (16):
- DCAF13 (DDB1 and CUL4 associated factor 13)
- EDN1 (endothelin 1)
- EDNRA (endothelin receptor type A)
- LOC100512212 (oocyte-secreted protein 2)
- MOS (MOS proto-oncogene, serine/threonine kinase)
- PABPC1L (poly(A) binding protein cytoplasmic 1 like)
- PLD6 (phospholipase D family member 6)
- RLN2 (relaxin 2)
- TDRD1 (tudor domain containing 1)
- TDRD5 (tudor domain containing 5)
- TDRD6 (tudor domain containing 6)
- TDRD7 (tudor domain containing 7)
- TDRKH (tudor and KH domain containing)
- YTHDF2 (YTH N6-methyladenosine RNA binding protein F2)
- ZAR1 (zygote arrest 1)
- ZAR1L (zygote arrest 1 like)

Identifier: GO:0048599
Parent terms: is a germ cell development; part of oocyte differentiation
Child terms with annotated genes: oocyte growth (1); oocyte maturation (11); oocyte construction (6)
